WHAMMP1 (Homo sapiens): relations recorded in curated interaction databases

WHAMMP1 interacts with VIRMA (BioGRID) [PMID 29507755].